Gene list: temporotympanic muscle trigeminal motor cell group
Species: Mus musculus
Database: Enrichr library Allen Brain Atlas
Set type: genes expressed above or below the brain average in a brain structure
Resource: http://www.brain-map.org/

Up-regulated or higher (301):
Lypd4, Txn1, Dok7, Crygs, Tk1, She, Sanbr, Rfc3, Zmym1, Nog, Plau, Pstpip2, Hbp1, Cmc1, Inmt, Lrp2bp, S100a3, Ano4, Trabd, Cd151, Fam8a1, S100b, Fam171a2, Ubxn2a, Dffa,
Mto1, P2rx6, Gtf2b, Pigz, Tmem150b, Pthlh, Nat8l, C2cd3, Irx2, Lpin1, Rhbdd3, Tdrd9, Prune2, Pglyrp2, Slc18a3, Ccdc154, Ptpmt1, Krtdap, Cntnap4, Actrt2, Orai3, Apoc2, Spdef, Cdk1, Gjb5,
Apoh, C1ORF116, Lmod2, Mrpl21, Hspb1, Adam19, Tubb1, Dsg4, Ubd, Glyat, Slc10a7, Med4, Hars1, Mipol1, Irak3, Col5a3, Itgb1bp2, Nipbl, Clic3, Tmem121, Ano7, Spr, Faf1, Pla2g12a, Odad3,
Thg1l, Scn3a, Srpra, Irag1, Ush2a, Mocs3, Bltp3a, Tsen15, Apba1, Pappa, Cfl2, C6ORF120, Gpr34, ACSM2A, Myom2, Kank4, Ankib1, Vasp, Pcdhgb5, Cfap263, Pfn3, C2ORF50, C16ORF72, Nhlrc3, C17ORF62,
Tpp2, Tsen2, Ccr3, Colec10, Bcl7b, Tktl2, Tapbp, Il12rb2, Anxa9, Ubiad1, Aqp9, Samd4, Dmp1, Tspo2, Nol12, Trex2, Acly, FLJ22184, Hspb2, Hccs, Tmcc2, Txk, Slc50a1, Nek3, Ppp1r3f,
Slc36a4, F2rl3, Rab38, Zdhhc3, Pear1, Hoga1, Esyt1, Ipo11, Calcb, Hapln4, Lman1, Zscan30, Asb6, Peli3, Dis3l, ZNF274, Gimap1-gimap5, Fbxo40, ZNF226, Mthfd1l, Gss, Capn1, Triap1, Anxa4, Mcoln3,
Cisd3, Arhgap36, Cops9, Rnf115, Tlx1, Antxr2, Fhip2a, Trim56, Plpp4, C7ORF49, Gigyf2, Crhr1, Rhobtb1, Mms22l, Ggh, Ak8, Nr2c2ap, Ramac, Glb1, Ubr7, Gpr82, Fermt3, Pkn3, Cdhr3, Tmem213,
Shisa4, Pars2, Pygb, Nectin4, C11ORF52, Kcnj14, Tal2, Ncoa7, Zfp503, Usp32, Tyw1, Srgap1, Cdhr2, Hspb8, Rbpjl, Pcyt1a, Top1mt, Tmem207, Stk32a, Itpr2, Smyd4, Hddc2, Dcaf5, Fut7, Bcl2l15,
Rnaseh2b, Hsd3b2, Eif1ad, Fbxl18, Hes6, Zfp654, Hif1an, Cst8, Atg5, Slc45a3, Dnai7, Cryba2, Pcdhb2, Bcan, Uts2, Atr, KIAA1919, Ccr2, Gsr, Ccr7, Ethe1, Gpr68, Dhrs1, Atxn7, Cenpq,
Timm8a1, Csad, Capn2, Gpr84, Ninj1, Nr1i3, Pgap1, Irx3, Mrap2, Wnt3, KIAA1614, CST9L, Myo10, Lrriq4, Abca9, Atpsckmt, Cast, Pdgfd, Ap2m1, Ankar, Adamts14, Gp2, Lgals1, Taf3, Qrsl1,
Rnf183, ZNF420, Atp5mf, Surf2, C9ORF89, Slc38a9, Isg20l2, Tmem185a, Gsc, Mtf2, Mtap, Rps6kb1, Ndst4, Txnip, Helq, Cryl1, Parva, Ufd1, Kctd10, Cdc42ep1, Sync, Lss, Rbak, Chodl, Prps2,
Tgfbrap1, Cbx8, Reep4, Sarm1, Yeats2, Snrnp25, Pkd2l1, Ccr5, Zc3hc1, Dkk1, M6pr, Phospho1, Itga9, Nherf2, Rilp, Pusl1, Pcolce2, Creb1, Cdc42bpg, Eri2, Snrnp35, Plcd4, Cdh23, Apobr, Emx2,
Fcer1a

Down-regulated or lower (300):
Fmnl3, Uts2r, Shisa2, Nt5dc3, KIAA0101, Senp2, Hspa12b, Tmem47, Avil, Brip1, Iho1, Rgsl1, Socs3, Lif, D2hgdh, Ccdc27, Fam124a, Pcdhga4, Irf7, Itgam, Slc25a47, Gsx1, Cgref1, Lingo2, Trim55,
Gnrh1, ZNF804B, Ngrn, Myl2, Prkg2, Tgfb1, Pcca, C11ORF96, Wfdc5, Or51i2, Gpr19, Serpinb11, Agr2, Il7r, Fzd4, Nupr1, Il13ra2, Id2, C8ORF74, Ehd2, Chrne, Ldaf1, 1700024G13Rik, C14ORF119, Spint2,
Kcnk7, Dedd2, Nr2f2, Apoa1, Plcb3, Crhr2, Vwa3a, Slc16a3, Kcng3, Mrgprg, Hacd4, Flrt1, Gpr142, SLCO6A1, Lin9, Cel, Or2t6, KIAA1804, Clcc1, Osgep, Gata5, Lrrc8d, Cdh1, Cysltr2, Magee2,
Pkd1l3, Gpa33, Kcna4, Mlana, Galr2, Trub1, Ccdc97, Pkd1l2, Zfp711, Nod2, Morn1, Gstm1, Zdhhc22, Krtap15-1, Ccl25, Rin3, Bcl3, Mettl15, Spmap2, Dusp2, Mdm4, C12ORF60, Otoa, Ppef1, Snap29,
Borcs5, Eps8l3, Htr7, Tnfsf18, Arl6ip5, P2rx2, Tbc1d21, Dctn4, Apol6, Ramp2, Dppa2, Phf13, Zfp667, Pdyn, KIAA1751, C1qb, Rtkn2, Mpzl3, Tfap2d, Sh3rf1, Eif5a, Boc, Rgs9bp, Irf8, Sh2d6,
Pabpc5, Pgpep1l, Sgsm2, Fgf16, Slc13a4, Pck2, Srd5a1, Fam117b, Tmed1, Stag3, Psme3ip1, Gucy1b1, Tmem201, UTP14C, Ncf2, Fads2, Bex4, Or5i1, Tm9sf1, Nhlh1, Fgd5, Adora2b, Trip13, Zdhhc11, Yrdc,
Cxcl10, Omd, Tnfsf15, Or2v2, Snx30, Cebpe, C17ORF104, Drc11, Slc7a13, Ccnd1, Hoxd13, Slc10a1, Pcdhac1, Pdzrn4, Phf7, Dnajc5b, Gtf3a, Avl9, Ccdc63, Stk38, Ehhadh, Clcnkb, Bpifb2, Kcnd3, Ercc8,
Ifne, Otub2, Toe1, Gpr179, Pcdhgb2, Lypd6, Serp2, Trpm6, Ephx3, Nlrc4, RSPH3, Qtgal, Krt17, Sh2d1a, Il17f, Map3k8, OR13C8, Slc35f1, Nfkbil1, Gfra3, Chl1, Adam17, Mc3r, Slc25a44, Cntnap3,
Ccdc180, Or6n1, Oit3, Dcx, ZNF616, Pja2, Rd3, Bbs1, Rbm44, Mmp21, Slc39a6, Slc44a5, Armc2, Mesp2, C1ORF189, Nudcd1, Nhlrc2, Irx1, Dtx1, Zdhhc12, Smad2, Dapp1, Tmem151a, Slc35f4, Gpr132,
Tlr9, Vsig8, Col8a2, Alg9, Or9q1, Uggt2, Cpxm2, Fbxo17, Rbm39, Ak4, Smad5, Mcm2, Arsj, Crym, Cyyr1, ZNF25, Cd109, Agap2, Il20, Cideb, Clrn3, Slc45a2, Tbx3, Pheta2, Tekt5,
Ccdc90b, Gnai2, Aass, Cyp17a1, Igfals, Srpx, Ttll10, Abcb4, Lrrk2, Dapl1, Or10j5, Pof1b, Xbp1, Pitx3, Asnsd1, Ptx3, C11ORF91, Ebi3, Mgam, Cbll1, Slurp1, Cpne8, Slc26a3, Zfp428, Trim27,
Lrrtm2, C4ORF22, Myom3, Baiap2l2, Thsd4, Slc13a2, ZNF384, Unc5d, Ly86, Pdcd1, Hpse2, Or4k1, Rpl30, Cntln, Gemin4, Osmr, C19ORF18, Osgin2, Lgsn, Xkr5, Apex2, Or8d4, Brcc3, Prph2, Hsd17b14
